# cartilage homeostasis

Organism: Mus musculus
Source: Gene Ontology annotations
Aspect: biological process
Evidence codes: IDA direct assay; IEA electronic annotation; IMP mutant phenotype; ISO sequence orthology

A tissue homeostatic process involved in the maintenance of an internal equilibrium within cartilage, including control of cellular proliferation and death and control of metabolic function.

Genes annotated directly (6):
- Comp (cartilage oligomeric matrix protein): involved in, IDA PMID:32747625; IEA; ISO
- Cytl1 (cytokine-like 1): acts upstream of or within, IMP (occurs in articular cartilage) PMID:21652695
- Idua (iduronidase, alpha-L): acts upstream of or within, IMP PMID:19834056
- Ift80 (intraflagellar transport 80): acts upstream of or within, IMP PMID:32227389
- Mtf1 (metal response element binding transcription factor 1): acts upstream of, IMP PMID:24529376
- Slc39a8 (solute carrier family 39 (metal ion transporter), member 8): acts upstream of, IMP PMID:24529376

Identifier: GO:1990079
Parent terms: is a tissue homeostasis
